Organism: Macaca mulatta
Source: Gene Ontology annotations
Aspect: biological process
Evidence codes: IEA electronic annotation

Genes annotated directly (1):
- B2M (beta-2-microglobulin): involved in, IEA

Further genes annotated to more specific terms (2):
HAMP ISCU

GO term: negative regulation of iron ion transport
Any process that stops, prevents, or reduces the frequency, rate or extent of the directed movement of iron ions into, out of or within a cell, or between cells, by means of some agent such as a transporter or pore.
Identifier: GO:0034757
Synonyms: down regulation of iron ion transport; down-regulation of iron ion transport; downregulation of iron ion transport; negative regulation of iron transport
Parent terms: is a regulation of iron ion transport; is a negative regulation of monoatomic ion transport
Regulates: negatively regulates iron ion transport
Child terms with annotated genes: negative regulation of iron ion transmembrane transport (2)
